Organism: Aspergillus nidulans FGSC A4
Source: Gene Ontology annotations
Aspect: biological process
Evidence codes: IBA biological aspect of ancestor

Genes annotated directly (1):
- ANIA_06908 (FHA domain protein): involved in, IBA

Further genes annotated to more specific terms (2):
rho3, pfy1

GO term: regulation of formin-nucleated actin cable assembly
Any process that modulates the rate, frequency, or extent of formin-nucleated actin cable assembly. Formin-nucleated actin cable assembly is the aggregation, arrangement and bonding together of a set of components to form a formin-nucleated actin cable. A formin-nucleated actin cable is an actin filament bundle that consists of short filaments organized into bundles of uniform polarity, and is nucleated by formins.
Identifier: GO:0090337
Parent terms: is a regulation of actin filament bundle assembly
Regulates: regulates formin-nucleated actin cable assembly
Child terms with annotated genes: positive regulation of formin-nucleated actin cable assembly (2)
